Organism: Mus musculus
Source: TFLink, small-scale evidence

Targets (6):
- Aldh1a1 (aldehyde dehydrogenase family 1, subfamily A1): inferred by curator [TRRUST]; PMID 17592014, 29087512
- Bdnf (brain derived neurotrophic factor): inferred by curator [TRRUST]; PMID 29087512, 23145024
- En1 (engrailed 1): inferred by curator [TRRUST]; PMID 23863478, 29087512
- Foxe3 (forkhead box E3): inferred by curator [TRRUST]; PMID 29087512, 24307298
- Slc18a2 (solute carrier family 18 (vesicular monoamine), member 2): inferred by curator [TRRUST]; PMID 19780901, 29087512
- Slc6a3 (solute carrier family 6 (neurotransmitter transporter, dopamine), member 3): inferred by curator [TRRUST]; PMID 19780901, 29087512

Transcription factor: Pitx3 (paired-like homeodomain transcription factor 3)
